Transcription factor: Pou1f1 (POU domain, class 1, transcription factor 1)
Species: Mus musculus
Database: TFLink, small- and large-scale evidence

Targets (7):
C1qtnf3, Gh, Ghr, Neurod4, Prl, Trh, Tshb
